Organism: Homo sapiens
Source: Enrichr library Rare Diseases AutoRIF Gene Lists
Set type: genes associated with a disease
Resource: https://amp.pharm.mssm.edu/geneshot/

Genes (106):
- ABO (ABO, alpha 1-3-N-acetylgalactosaminyltransferase and alpha 1-3-galactosyltransferase)
- AIRE (autoimmune regulator)
- ARHGAP31 (Rho GTPase activating protein 31)
- AXIN2 (axin 2)
- BCR (BCR activator of RhoGEF and GTPase)
- BMP4 (bone morphogenetic protein 4)
- BRAF (B-Raf proto-oncogene, serine/threonine kinase)
- C3 (complement C3)
- CA2 (carbonic anhydrase 2)
- CAD (carbamoyl-phosphate synthetase 2, aspartate transcarbamylase, and dihydroorotase)
- CASP3 (caspase 3)
- CAST (calpastatin)
- CD4 (CD4 molecule)
- CD40 (CD40 molecule)
- CDH3 (cadherin 3)
- CHUK (component of inhibitor of nuclear factor kappa B kinase complex)
- CKAP4 (cytoskeleton associated protein 4)
- COIL (coilin)
- DLL4 (delta like canonical Notch ligand 4)
- DLX3 (distal-less homeobox 3)
- DOCK6 (dedicator of cytokinesis 6)
- DYNC2H1 (dynein cytoplasmic 2 heavy chain 1)
- EDA (ectodysplasin A)
- EDA2R (ectodysplasin A2 receptor)
- EDAR (ectodysplasin A receptor)
- EDARADD (EDAR associated via death domain)
- EGF (epidermal growth factor)
- EOGT (EGF domain specific O-linked N-acetylglucosamine transferase)
- EVC (EvC ciliary complex subunit 1)
- EVC2 (EvC ciliary complex subunit 2)
- FAS (Fas cell surface death receptor)
- FGF8 (fibroblast growth factor 8)
- FGFR2 (fibroblast growth factor receptor 2)
- FOXI3 (forkhead box I3)
- FURIN (furin, paired basic amino acid cleaving enzyme)
- GJB2 (gap junction protein beta 2)
- GJB6 (gap junction protein beta 6)
- HOXC13 (homeobox C13)
- HP (haptoglobin)
- HRAS (HRas proto-oncogene, GTPase)
- IFT122 (intraflagellar transport 122)
- IFT43 (intraflagellar transport 43)
- IKBKB (inhibitor of nuclear factor kappa B kinase subunit beta)
- IKBKE (inhibitor of nuclear factor kappa B kinase subunit epsilon)
- IKBKG (inhibitor of nuclear factor kappa B kinase regulatory subunit gamma)
- IRAK2 (interleukin 1 receptor associated kinase 2)
- IRAK4 (interleukin 1 receptor associated kinase 4)
- IRF6 (interferon regulatory factor 6)
- ITCH (itchy E3 ubiquitin protein ligase)
- ITGA6 (integrin subunit alpha 6)
- ITGB4 (integrin subunit beta 4)
- KRAS (KRas proto-oncogene, GTPase)
- KRT14 (keratin 14)
- KRT16 (keratin 16)
- KRT17 (keratin 17)
- KRT5 (keratin 5)
- KRT6A (keratin 6A)
- KRT6B (keratin 6B)
- KRT6C (keratin 6C)
- KRT85 (keratin 85)
- KY (kyphoscoliosis peptidase)
- LEF1 (lymphoid enhancer binding factor 1)
- MAL (mal, T cell differentiation protein (MAL blood group))
- MAP2K1 (mitogen-activated protein kinase kinase 1)
- MAP2K2 (mitogen-activated protein kinase kinase 2)
- MSX1 (msh homeobox 1)
- MTOR (mechanistic target of rapamycin kinase)
- NECTIN1 (nectin cell adhesion molecule 1)
- NF1 (neurofibromin 1)
- NF2 (NF2, moesin-ezrin-radixin like (MERLIN) tumor suppressor)
- NFKBIA (NFKB inhibitor alpha)
- NOTCH1 (notch receptor 1)
- NRAS (NRAS proto-oncogene, GTPase)
- ORAI1 (ORAI calcium release-activated calcium modulator 1)
- PALM (paralemmin)
- PAX9 (paired box 9)
- PGD (phosphogluconate dehydrogenase)
- PKP1 (plakophilin 1)
- POLE (DNA polymerase epsilon, catalytic subunit)
- PORCN (porcupine O-acyltransferase)
- PTCH1 (patched 1)
- PTPN11 (protein tyrosine phosphatase non-receptor type 11)
- RAC1 (Rac family small GTPase 1)
- RAF1 (Raf-1 proto-oncogene, serine/threonine kinase)
- RBPJ (recombination signal binding protein for immunoglobulin kappa J region)
- REN (renin)
- RHO (rhodopsin)
- RIPK4 (receptor interacting serine/threonine kinase 4)
- SCD (stearoyl-CoA desaturase)
- SHH (sonic hedgehog signaling molecule)
- SHOC2 (SHOC2 leucine rich repeat scaffold protein)
- SOS1 (SOS Ras/Rac guanine nucleotide exchange factor 1)
- SRI (sorcin)
- STIM1 (stromal interaction molecule 1)
- STIM2 (stromal interaction molecule 2)
- TNF (tumor necrosis factor)
- TP53 (tumor protein p53)
- TP63 (tumor protein p63)
- TRADD (TNFRSF1A associated via death domain)
- TRAF6 (TNF receptor associated factor 6)
- TWIST2 (twist family bHLH transcription factor 2)
- UBR1 (ubiquitin protein ligase E3 component n-recognin 1)
- WDR19 (WD repeat domain 19)
- WDR35 (WD repeat domain 35)
- WNT10A (Wnt family member 10A)
- WNT3A (Wnt family member 3A)

Gene set: Aplasia cutis congenita
